# TG(20:0/22:1(13Z)/22:5(7Z,10Z,13Z,16Z,19Z))

Organism: Homo sapiens
Source: Harmonizome dataset HMDB Metabolites of Enzymes
Set type: metabolite
Association: protein-metabolite associations by manual literature curation
Measurement: association by literature curation

Genes (34):
APOA1, APOA4, APOA5, APOB, APOC3, APOE, CD36, CEL, CES1, CETP, CPT1A, CPT1B, CPT2, DGAT1, DGAT2, LIPA, LIPC, LIPE, LIPF, LIPG, LPL, MGLL, MOGAT1, MOGAT2, MOGAT3,
MTTP, P4HB, PLB1, PNLIP, PNLIPRP1, PNLIPRP2, PNPLA3, PNPLA4, SLC27A1

Link: http://www.hmdb.ca/metabolites/HMDB45838
